ionotropic bitter taste receptor activity
Drosophila melanogaster, Gene Ontology annotations

Enables the transmembrane transfer of an ion by a channel that opens when a specific bitter compound has been bound by the channel complex or one of its constituent parts.

Identifier: GO:0170022
Parent terms: is a ionotropic taste receptor activity
Aspect: molecular function
Evidence codes: IMP mutant phenotype

Genes annotated directly (1):
- Gr59c (Gustatory receptor 59c): enables, IMP PMID:21262465
